# Abnormal cortical gyration

Organism: Homo sapiens
Source: Human Phenotype Ontology gene annotations
Further genes annotated only to more specific terms: 372

An abnormality of the gyri (i.e., the ridges) of the cerebral cortex of the brain.

Genes with this phenotype in their diseases (40):
- RNU4ATAC (RNA, U4atac small nuclear): microcephalic osteodysplastic primordial dwarfism type I (OMIM:210710, 1/10)
- COG6 (component of oligomeric golgi complex 6): COG6-congenital disorder of glycosylation (OMIM:614576, 1/6)
- ASCC1 (activating signal cointegrator 1 complex subunit 1): spinal muscular atrophy with congenital bone fractures 2 (OMIM:616867, 2/2)
- POMGNT2 (protein O-linked mannose N-acetylglucosaminyltransferase 2 (beta 1,4-)): Walker-Warburg syndrome (ORPHA:899, very frequent)
- HYLS1 (HYLS1 centriolar and ciliogenesis associated): hydrolethalus syndrome 1 (OMIM:236680)
- ATP1A2 (ATPase Na+/K+ transporting subunit alpha 2): fetal akinesia, respiratory insufficiency, microcephaly, polymicrogyria, and dysmorphic facies (OMIM:619602, 4/4)
- LARGE1 (LARGE xylosyl- and glucuronyltransferase 1): Walker-Warburg syndrome (ORPHA:899, very frequent)
- PLAA (phospholipase A2 activating protein): PLAA-associated neurodevelopmental disorder (ORPHA:521426, frequent); neurodevelopmental disorder with progressive microcephaly, spasticity, and brain anomalies (OMIM:617527, 10/10)
- TSEN54 (tRNA splicing endonuclease subunit 54): Pontocerebellar hypoplasia type 2 (ORPHA:2524, occasional)
- POMK (protein O-mannose kinase): Walker-Warburg syndrome (ORPHA:899, very frequent)
- TSEN15 (tRNA splicing endonuclease subunit 15): Pontocerebellar hypoplasia type 2 (ORPHA:2524, occasional)
- DHCR24 (24-dehydrocholesterol reductase): Desmosterolosis (ORPHA:35107, occasional)
- CEP152 (centrosomal protein 152): Seckel syndrome 5 (OMIM:613823)
- CAMTA1 (calmodulin binding transcription activator 1): Non-progressive cerebellar ataxia with intellectual disability (ORPHA:314647, frequent)
- FKRP (fukutin related protein): Walker-Warburg syndrome (ORPHA:899, very frequent)
- B3GALNT2 (beta-1,3-N-acetylgalactosaminyltransferase 2): Walker-Warburg syndrome (ORPHA:899, very frequent)
- USP9X (ubiquitin specific peptidase 9 X-linked): X-linked female restricted facial dysmorphism-short stature-choanal atresia-intellectual disability (ORPHA:480880, frequent); intellectual developmental disorder, X-linked 99, syndromic, female-restricted (OMIM:300968, 5/10)
- POMGNT1 (protein O-linked mannose N-acetylglucosaminyltransferase 1 (beta 1,2-)): Walker-Warburg syndrome (ORPHA:899, very frequent)
- POMT2 (protein O-mannosyltransferase 2): Walker-Warburg syndrome (ORPHA:899, very frequent)
- DAG1 (dystroglycan 1): Walker-Warburg syndrome (ORPHA:899, very frequent)
- TSEN2 (tRNA splicing endonuclease subunit 2): Pontocerebellar hypoplasia type 2 (ORPHA:2524, occasional)
- RXYLT1 (ribitol xylosyltransferase 1): Walker-Warburg syndrome (ORPHA:899, very frequent)
- FRAS1 (Fraser extracellular matrix complex subunit 1): Fraser syndrome 1 (OMIM:219000)
- POMT1 (protein O-mannosyltransferase 1): Walker-Warburg syndrome (ORPHA:899, very frequent)
- MED16 (mediator complex subunit 16): Guillouet-Gordon syndrome (OMIM:621220, 1/1)
- COL4A1 (collagen type IV alpha 1 chain): Walker-Warburg syndrome (ORPHA:899, very frequent)
- FKTN (fukutin): Walker-Warburg syndrome (ORPHA:899, very frequent)
- LAMA2 (laminin subunit alpha 2): congenital merosin-deficient muscular dystrophy 1A (OMIM:607855)
- TBL1XR1 (TBL1X/Y related 1): Pierpont syndrome (ORPHA:487825, occasional)
- WBP4 (WW domain binding protein 4): NEURODEVELOPMENTAL DISORDER WITH HYPOTONIA, FEEDING DIFFICULTIES, FACIAL DYSMORPHISM, AND BRAIN ABNORMALITIES (OMIM:620852, 2/8)
- GLI2 (GLI family zinc finger 2): holoprosencephaly 9 (OMIM:610829)
- CRPPA (CDP-L-ribitol pyrophosphorylase A): Walker-Warburg syndrome (ORPHA:899, very frequent)
- TSEN34 (tRNA splicing endonuclease subunit 34): Pontocerebellar hypoplasia type 2 (ORPHA:2524, occasional)
- TM2D3 (TM2 domain containing 3): neurocardiorenal malformation syndrome (OMIM:621379, 2/2)
- OFD1 (OFD1 centriole and centriolar satellite protein): orofaciodigital syndrome I (OMIM:311200)
- PHGDH (phosphoglycerate dehydrogenase): 3-phosphoglycerate dehydrogenase deficiency, infantile/juvenile form (ORPHA:79351, occasional)
- B4GAT1 (beta-1,4-glucuronyltransferase 1): Walker-Warburg syndrome (ORPHA:899, very frequent)
- ATXN2 (ataxin 2): Spinocerebellar ataxia type 2 (ORPHA:98756, occasional)
- POU4F1 (POU class 4 homeobox 1): Non-progressive cerebellar ataxia with intellectual disability (ORPHA:314647, frequent)
- SEPSECS (Sep (O-phosphoserine) tRNA:Sec (selenocysteine) tRNA synthase): Pontocerebellar hypoplasia type 2 (ORPHA:2524, occasional)

Identifier: HP:0002536
Synonyms: Abnormal gyration; Cerebral gyral anomalies
Parent terms: is a Abnormality of neuronal migration; is a Abnormal cerebral cortex morphology
Child terms with annotated genes: Lissencephaly (197); Polymicrogyria (209); Simplified gyral pattern (95); Dysgyria (9)
